Organism: Sus scrofa
Source: Gene Ontology annotations
Aspect: cellular component
Evidence codes: IBA biological aspect of ancestor; IEA electronic annotation

Genes annotated directly (3):
- BAIAP2L2 (BAR/IMD domain containing adaptor protein 2 like 2): part of, IEA
- CLTC: part of, IEA; IBA
- CLTA: part of, IEA

GO term: clathrin complex
A protein complex that consists of three clathrin heavy chains and three clathrin light chains, organized into a symmetrical three-legged structure called a triskelion. In clathrin-coated vesicles clathrin is the main component of the coat and forms a polymeric mechanical scaffold on the vesicle surface.
Identifier: GO:0071439
Synonyms: clathrin triskelion
Parent terms: is a membrane protein complex; part of clathrin coat
